# pituitary adenoma

Organism: Mus musculus
Source: Alliance of Genome Resources disease annotations
Evidence codes: IEA electronic annotation

A pituitary gland benign neoplasm that derives from glandular epithelial cells.

Associated genes (4):
- Cdkn1b (cyclin dependent kinase inhibitor 1B): implicated via orthology, IEA based on Cdkn1b (Rno)
- Avpr1b (arginine vasopressin receptor 1B): marker via orthology, IEA based on AVPR1B (Hsa)
- Grk2 (G protein-coupled receptor kinase 2): marker via orthology, IEA based on GRK2 (Hsa)
- Sdha (succinate dehydrogenase complex, subunit A, flavoprotein (Fp)): implicated via orthology, IEA based on SDH1 (Sce)

Further genes annotated to more specific terms (15):
- Aip (aryl-hydrocarbon receptor-interacting protein)
- Bmp4 (bone morphogenetic protein 4)
- Cdh23 (cadherin related 23 (otocadherin))
- Cdkn1a (cyclin dependent kinase inhibitor 1A)
- Cebpd (CCAAT/enhancer binding protein delta)
- Egfr (epidermal growth factor receptor)
- Gnas (GNAS complex locus)
- Gpr101 (G protein-coupled receptor 101)
- Hpgd (hydroxyprostaglandin dehydrogenase 15 (NAD))
- Men1 (multiple endocrine neoplasia 1)
- Myc (Myc proto-oncogene, bHLH transcription factor)
- Npy5r (neuropeptide Y receptor Y5)
- Prl (prolactin)
- Ptgs2 (prostaglandin-endoperoxide synthase 2)
- Usp8 (ubiquitin specific peptidase 8)

Identifier: DOID:3829
Synonyms: adenoma of the pituitary gland; pituitary adenomas; pituitary gland adenoma
Parent terms: is a pituitary gland benign neoplasm; is a adenoma
Child terms with annotated genes: pituitary adenoma 5 (1); pituitary adenoma 1 (1); pituitary adenoma 3 (1); functioning pituitary adenoma (13)
